# rhizomelic chondrodysplasia punctate type 4

Organism: Mus musculus
Source: Alliance of Genome Resources disease annotations
Evidence codes: IEA electronic annotation

A rhizomelic chondrodysplasia punctate that has material basis in homozygous or compound heterozygous mutation in the FAR1 gene on chromosome 11p15, which is required for the conversion of fatty acyl-CoAs to fatty alcohols, causing reduction or complete loss of FAR1 activity result in peroxisomal FAR1 deficiency.

Associated genes (1):
- Far1 (fatty acyl CoA reductase 1): implicated via orthology, IEA based on FAR1 (Hsa)

Identifier: DOID:0081243
Synonyms: FATTY ACYL-COA REDUCTASE 1 DEFICIENCY; Peroxisomal Fatty Acyl-CoA Reductase 1 Disorder; PFCRD
Parent terms: is a rhizomelic chondrodysplasia punctata; is a lipid metabolism disorder
